regulation of feeding behavior
Xenopus tropicalis, Gene Ontology annotations

Any process that modulates the rate, frequency or extent of the behavior associated with the intake of food.

Identifier: GO:0060259
Synonyms: regulation of feeding behaviour
Parent terms: is a regulation of behavior
Regulates: regulates feeding behavior
Child terms with annotated genes: positive regulation of feeding behavior (3)
Aspect: biological process
Evidence codes: IBA biological aspect of ancestor

Genes annotated directly (2):
- qrfp (pyroglutamylated RFamide peptide): involved in, IBA
- mc4r (melanocortin 4 receptor): involved in, IBA

Further genes annotated to more specific terms (3):
agrp, cfap20, insl5
